MP:0002401 abnormal lymphopoiesis
Mus musculus, Enrichr library MGI Mammalian Phenotype 2017

Set type: genes associated with a phenotype

Genes (41):
Abl1, Arid5b, Asxl1, Btk, Cdk6, Crlf2, Cxcr4, Ets1, Fos, Gadd45a, Gfi1, Glb1, Ifngr1, Igll1, Ikzf1, Il5ra, Inpp5d, Jak1, Jak3, Kmt2e, Lat, Lig4, Lsp1, Lta, Map3k14,
Mir146, Nckap1l, Ncoa3, Nqo2, Pax5, Polg, Ptprc, Rag1, Rag2, Sgpl1, Sirt6, Slc19a1, Tcf3, Tdp2, Tle4, Zbtb7a
